Organism: Gallus gallus
Source: Gene Ontology annotations
Aspect: biological process
Evidence codes: IBA biological aspect of ancestor; IEA electronic annotation; ISA sequence alignment; ISS sequence or structural similarity

Genes annotated directly (6):
- FRY (FRY microtubule binding protein): involved in, IEA; IBA
- LRATD1 (LRAT domain containing 1): involved in, IBA; IEA
- TGFB2 (transforming growth factor beta 2): involved in, ISS; IEA; ISA PMID:10401723
- MED1 (mediator complex subunit 1): involved in, ISS; IEA
- RELN (reelin): involved in, ISS
- BCL6 (BCL6 transcription repressor): involved in, ISS PMID:15860730

Genes annotated directly: involved in, IEA (11):
- FAT3 (FAT atypical cadherin 3)
- NFIA (nuclear factor I A)
- ITPR1 (inositol 1,4,5-trisphosphate receptor type 1)
- CLU (clusterin)
- ARHGEF2 (Rho/Rac guanine nucleotide exchange factor 2)
- FRYL (FRY like transcription coactivator)
- PTPRO (protein tyrosine phosphatase, receptor type O)
- GREM1 (gremlin 1, DAN family BMP antagonist)
- MYH9 (myosin, heavy chain 9, non-muscle)
- MSX1 (msh homeobox 1)
- VDR (vitamin D (1,25- dihydroxyvitamin D3) receptor)

Genes annotated directly: involved in, IBA (26):
CAP1, CDH1, CDH10, CDH11, CDH12, CDH13, CDH15, CDH17, CDH19, CDH2, CDH20, CDH22, CDH3, CDH4, CDH5, CDH6, CDH7, CDH8, CDH9, CDHR1, CDHR5, CYFIP1, CYFIP2, LOC414835, NCKAP1,
NCKAP1L

Further genes annotated to more specific terms (268):
MYO3B, Q90610, FARP1, CPNE1, AMOTL2, SEMA5A, EDN2, BSG, ZFPM1, SPG11, GRHL2, MAP1B, FZD3, CDK5R1, EDN3, A0A8V0X3V8, ABITRAM, SEMA4G, EPHA4, ACTG1L, ENAH, SEMA3DL, GDNF, PLPPR4, CNTN1,
GAP43, NYAP2, ECE1, SHH, NEXN, CTNNA2, LAMB2, BIN3, ZNF365, SEMA3D, TUBB1, ISL1, RB1, SMO, MYO10L, NTN4L, NFIB, C9orf72, ACTG1, DBN1, TRIO, SLITRK1, KIF1BP, OTX2, SEMA6D,
A0A8V0Z6U3, LAMC2, BTBD3, CNTN4, EN2, TBCD, LRP2, SEMA6B, BDNF, MPL, APLP2, NRP1, CDC42, ULK2, EPHA8, LOC121106448, ANK3, STK11, SEMA3G, COBL, APP, CDK5R2, GATA3, IMPACT, BOC,
ADAM17, RAB10, PTPRJ, SEMA3F, DSCAML1, USP33, SEMA6A, LAMC3, CLRN2, PACSIN1, SEMA6C, UNC5B, DACT2, LHX1, EMID1, SLITRK4, NTN3, CHN1, A0A8V0ZBY8, BAP1, SLIT2, NRN1, DSCAM, DRAXIN, CNTN2,
SLIT3, NGF, EFNB1, DAG1, TUBB3, PLXNA1, KIF20B, MYCBP2, LAMA3, CSPG5, PALLD, ULK1, NOTCH1, EPHA7, MAP1A, GPM6A, POF1B, BAIAP2, C8orf37, CNTN6, NEO1, RAC1, FOXB1, RAB3A, PPP1R12B,
ITGB1, UNC5C, NFASC, B4GALT6, L1CAM, SEMA5B, LUZP1, LRRK2, LOC107049953, EPHB3, PDZD7, RAB8A, MYO9B, ROBO3, TENM1, SEMA3B, SEMA4B, FLRT1, RILPL2, NTRK2, NPTN, VSIG1, A0A8V0YGL6, VPS54, ALCAM,
PPP1R8, WHRN, CTTN, ATP9A, LAMB4, SPAST, FLRT3, TMEM106B, EPHB6, NRP2, AFG3L2, CSF1R, NRCAM, LOC101748153, ANKRD27, SLIT1, MDGA1, LLPH, CTNNB1, UNK, B4GALT5, TNN, UNC5D, ROBO1, MAP6,
PHACTR1, EFNA2, PPP1R12A, CELSR2, RNF165, KALRN, ISL2, PROX1, EPHA6, CCK, TPM4, RYK, WIPF3, LAMA4, NTRK1, SDC2, PRTG, LOC100858919, S100B, NTN1, ZDHHC17, SEMA4D, NPR2, P09652, SSNA1L,
DCLK1, SRGAP2, PLXNA4, RIC1, MYO16, NPTX1, SHTN1, EPHA2, BMP7, UNC5A, NTN4, LOC107054133, EPHA3, RILPL1, MAP2, BLOC1S6, LOC421195, DOCK7, STC1, SEMA3C, SNX1, VANGL2, LAMA2, ATF4, DAB2IP,
HOMER3, GAS7, DTNBP1, LOC101750972, ALS2, MAP1S, NELL2, ARL13B, PRICKLE1, EPHB1, EPHA5, LAMA1, TP53TG5, SEMA3A, SLITRK6, NRN1L, LOC107056280, ANO1, LGI1, VASP, ROBO4, ACTB, EFNA5, LAMA5, LHX9,
EPHA10, HMCN1, SLITRK5, CNTNAP1, SEMA7A, DBNL, SGK1, TENM2, NBEAL2, PTK7, OPHN1, FOXP1, LAMC1, EPHB2, COL18A1, SEMA3E, LAMB1, A0A8V0ZAN4

GO term: cell morphogenesis
The developmental process in which the size or shape of a cell is generated and organized.
Identifier: GO:0000902
Synonyms: cellular morphogenesis
Parent terms: is a anatomical structure morphogenesis
Child terms with annotated genes: epithelial cell morphogenesis (12); unidimensional cell growth (2); formation of radial glial scaffolds (1); platelet morphogenesis (8); cell morphogenesis involved in neuron differentiation (206); cell projection morphogenesis (244); establishment of bipolar cell polarity involved in cell morphogenesis (1); lens fiber cell morphogenesis (3)
